Organism: Gallus gallus
Source: Gene Ontology annotations
Aspect: biological process
Evidence codes: IEA electronic annotation

Genes annotated directly (2):
- SULF1 (sulfatase 1): involved in, IEA
- SULF2 (sulfatase 2): involved in, IEA

GO term: esophagus smooth muscle contraction
A process in which force is generated within smooth muscle tissue, resulting in a change in muscle geometry. This process occurs in the esophagus. Force generation involves a chemo-mechanical energy conversion step that is carried out by the actin/myosin complex activity, which generates force through ATP hydrolysis. The esophagus is the muscular membranous segment between the pharynx and the stomach in the upper gastrointestinal tract.
Identifier: GO:0014846
Parent terms: is a gastro-intestinal system smooth muscle contraction
